# ventral body wall muscle(WBbt:0008390)

Organism: Caenorhabditis elegans
Source: WormEnrichr library Anatomic Associations WormBase 2018
Set type: genes associated with an anatomical structure

Genes (17):
- fozi-1 (Formin-homology and zinc finger domains protein 1)
- sem-2 (Transcription factor sem-2)
- hlh-8 (Twist-related protein)
- egl-20 (Protein Wnt)
- cwn-1 (Protein Wnt-1)
- ten-1 (EGF-like domain-containing protein;Teneurin-1;Tox-GHH domain-containing protein)
- egl-18 (Putative transcription factor egl-18)
- pal-1 (Homeobox protein pal-1)
- efn-2 (Ephrin RBD domain-containing protein)
- elt-6 (Transcription factor elt-6)
- pes-1 (Forkhead box protein pes-1)
- fkh-2 (Forkhead box protein fkh-2)
- lin-12 (lin-12/Notch intracellular domain)
- unc-130 (Forkhead box protein unc-130)
- pha-4 (Defective pharyngeal development protein 4)
- hlh-1 (Myoblast determination protein 1 homolog)
- pha-1 (F-box domain-containing protein;FTH domain-containing protein)
